ethylbenzene
Homo sapiens, Harmonizome dataset CTD Gene-Chemical Interactions

An alkylbenzene carrying an ethyl substituent. It is a constituent of coal tar and petroleum. (Chemical Entities of Biological Interest Ontology, CHEBI_16101)

Link: http://ctdbase.org/detail.go?type=chem&acc=C004912
Set type: chemical
Association: gene-chemical associations by manual literature curation
Measurement: association by literature curation

Genes (12):
- CASP9 (caspase 9)
- CYP1A1 (cytochrome P450 family 1 subfamily A member 1)
- CYCS (cytochrome c, somatic)
- BCL2 (BCL2 apoptosis regulator)
- CHRNA9 (cholinergic receptor nicotinic alpha 9 subunit)
- CHRNA10 (cholinergic receptor nicotinic alpha 10 subunit)
- CYP2E1 (cytochrome P450 family 2 subfamily E member 1)
- BAX (BCL2 associated X, apoptosis regulator)
- GH1 (growth hormone 1)
- HSPA5 (heat shock protein family A (Hsp70) member 5)
- GSTP1 (glutathione S-transferase pi 1)
- CASP3 (caspase 3)
